# GOBP_APOPTOTIC_CELL_CLEARANCE

Organism: Homo sapiens
Source: MSigDB 2026.2.Hs, GO biological process

apoptotic cell clearance

Members (37):
- ABCA7 (ATP binding cassette subfamily A member 7)
- ADGRB1 (adhesion G protein-coupled receptor B1)
- ALOX15 (arachidonate 15-lipoxygenase)
- ANXA1 (annexin A1)
- BECN1 (beclin 1)
- C2 (complement C2)
- C3 (complement C3)
- C4A (complement C4A (Chido/Rodgers blood group))
- C4B (complement C4B (Chido/Rodgers blood group))
- CCL2 (C-C motif chemokine ligand 2)
- CD300LF (CD300 molecule like family member f)
- DNASE2 (deoxyribonuclease 2, lysosomal)
- FCN1 (ficolin 1)
- FCN2 (ficolin 2)
- FCN3 (ficolin 3)
- GAS6 (growth arrest specific 6)
- HAVCR1 (hepatitis A virus cellular receptor 1)
- HMGB1 (high mobility group box 1)
- ITGAV (integrin subunit alpha V)
- ITGB3 (integrin subunit beta 3)
- LRP1 (LDL receptor related protein 1)
- MEGF10 (multiple EGF like domains 10)
- MFGE8 (milk fat globule EGF and factor V/VIII domain containing)
- NR1H3 (nuclear receptor subfamily 1 group H member 3)
- RAC1 (Rac family small GTPase 1)
- RARA (retinoic acid receptor alpha)
- SCARB1 (scavenger receptor class B member 1)
- TGM2 (transglutaminase 2)
- THBS1 (thrombospondin 1)
- TIMD4 (T cell immunoglobulin and mucin domain containing 4)
- TREM2 (triggering receptor expressed on myeloid cells 2)
- TYRO3 (TYRO3 protein tyrosine kinase)
- TYROBP (transmembrane immune signaling adaptor TYROBP)
- XKR4 (XK related 4)
- XKR6 (XK related 6)
- XKR7 (XK related 7)
- XKR8 (XK related 8)

Exact source: GO:0043277
